Disease: hypogonadotropic hypogonadism 19 with or without anosmia
Species: Caenorhabditis elegans
Database: Alliance of Genome Resources disease annotations
Description: A hypogonadotropic hypogonadism that has material basis in heterozygous mutation in the DUSP6 gene on chromosome 12q22, sometimes in association with mutations in other genes.
Identifier: DOID:0090090
Synonyms: DUSP6-related condition; HH19
Parent terms: is a autosomal dominant disease; is a hypogonadotropic hypogonadism; is a Olfaction Disorders
Evidence codes: IEA electronic annotation

Associated genes (1):
- lip-1 (Dual specificity protein phosphatase lip-1): implicated via orthology, IEA based on DUSP6 (Hsa)
